Organism: Mus musculus
Source: miEAA, GO Annotations indirect mature

microRNAs (19):
mmu-miR-362-3p, mmu-miR-340-5p, mmu-miR-181a-5p, mmu-miR-466f-3p, mmu-miR-669c-3p, mmu-miR-5101, mmu-miR-467f, mmu-miR-34a-5p, mmu-miR-758-3p, mmu-miR-3110-5p, mmu-miR-5627-5p, mmu-miR-3084-3p, mmu-miR-136-5p, mmu-miR-223-3p, mmu-miR-329-3p, mmu-miR-466q, mmu-miR-669b-5p, mmu-miR-7017-5p, mmu-miR-129-5p

microRNA set: negative regulation of toll-like receptor 2 signaling pathway (GO:0034136)
